# resistance to 5-fluoroorotic acid

Organism: Schizosaccharomyces pombe
Source: PomBase single-locus phenotype annotations

An increased chemical resistance phenotype observed in the vegetative growth phase of the life cycle in which cells grow in the presence of a higher concentration of 5-fluoroorotic acid than normal.

Genes whose perturbation gives this phenotype (3):
- ura4 (orotidine 5'-phosphate decarboxylase Ura4): ura4delta (deletion, cell growth assay) PMID:23555823; ura4-P127* (nucleotide_mutation, Not assayed or wild type, cell growth assay) PMID:39132053; ura4-294 (amino_acid_mutation, Not assayed or wild type, cell growth assay) PMID:38440330; 1 more
- ura5 (orotate phosphoribosyltransferase Ura5): ura5delta (deletion, cell growth assay) PMID:23555823
- ura6 (uridylate kinase): ura6-S133R (amino_acid_mutation, Not assayed or wild type, cell growth assay) PMID:41790722; ura6-dup(117-128) (amino_acid_insertion, Not assayed or wild type, cell growth assay) PMID:41790722; ura6-S33N (amino_acid_mutation, Not assayed or wild type, cell growth assay) PMID:41790722; 4 more

Identifier: FYPO:0002864
Synonyms: resistance to 5-fluoroorotic acid during vegetative growth; resistance to 5-FOA; resistant to 5-fluoroorotic acid
Parent terms: is a increased resistance to chemical during vegetative growth
